# carboxylic acid biosynthetic process

Organism: Arabidopsis thaliana
Source: Gene Ontology annotations
Aspect: biological process
Further genes annotated only to more specific terms: 458
Evidence codes: IEA electronic annotation

The chemical reactions and pathways resulting in the formation of carboxylic acids, any organic acid containing one or more carboxyl (-COOH) groups.

Genes annotated directly: involved in, IEA (4):
MYB20, MYB42, MYB43, MYB85

Identifier: GO:0046394
Synonyms: carboxylic acid anabolism; carboxylic acid biosynthesis; carboxylic acid formation; carboxylic acid synthesis
Parent terms: is a carboxylic acid metabolic process; is a small molecule biosynthetic process
Child terms with annotated genes: sulfur amino acid biosynthetic process (31); UDP-glucuronate biosynthetic process (4); uroporphyrinogen III biosynthetic process (1); serine family amino acid biosynthetic process (34); aromatic amino acid biosynthetic process (64); branched-chain amino acid biosynthetic process (24); gibberellin biosynthetic process (27); L-ascorbic acid biosynthetic process (17); oxylipin biosynthetic process (23); dicarboxylic acid biosynthetic process (26); icosanoid biosynthetic process (1); monocarboxylic acid biosynthetic process (203); tricarboxylic acid biosynthetic process (5); proteinogenic amino acid biosynthetic process (168); non-proteinogenic amino acid biosynthetic process (13)
